Organism: Homo sapiens
Source: Harmonizome dataset ESCAPE Omics Signatures of Genes and Proteins for Stem Cells
Set type: PubMedID
Association: gene-PubMedID associations by PubMedID of publication reporting gene signature
Measurement: association by data aggregation

Genes (990):
ANKAR, MAP1B, YPEL3, TP53BP1, PARVG, HACE1, LDOC1, RELN, AP4E1, GPC4, GALR1, PHC1, ZNF428, NUCB2, DNMT3B, MYBL2, MBP, IFT74, DIS3, STAU1, STMND1, SCN5A, EDIL3, FGR, SHISA6,
GFUS, MAD1L1, ALKBH8, HAUS8, REEP3, PCDH7, RAPH1, SMYD2, SALL4, PLEKHH2, GALNT14, MLLT6, SOSTDC1, ZWILCH, PDCD6IP, ARMC2, GYPA, CHST15, RGMA, SOX9, LRRC14B, SGK1, SEMA6A, MYO9B, RNF220,
WNT8A, NABP1, CSMD3, DDX47, PIRT, ANKRD13A, CTF1, UNK, RSPH3, HOMER3, INTS14, CCNC, ACSS1, COPS5, TANGO6, CTIF, PAPPA, CATSPERB, JOSD2, TRH, PRDM1, DLGAP3, MYOF, STIM1, SIT1,
STXBP4, NKX6-1, LEFTY1, UTRN, PIGK, TCF21, CACNA1C, PRDM10, TCEA1, EPB41L3, HACL2, CYP4F8, TMEM132D, PEX11G, ZFP90, MYO3B, RPGRIP1L, DIP2C, RAP1GAP2, SALL1, CNR1, NXNL2, GRSF1, TENM4, INPP4B,
CACYBP, NUP42, PITRM1, DIAPH1, MAPKBP1, TMEFF1, YBX3, SYT3, CD244, NEGR1, FLRT2, DPM1, CYRIA, NPAS3, PPP2R5E, RPL14, CNOT6, OPRD1, GPRASP3, LRIG1, DTWD1, XRN2, ING2, ARG1, FHDC1,
PTCH1, RASSF10, BAIAP2, DNAJC1, BUB3, RALGPS2, GALNT10, WNT16, RAF1, MACROH2A1, COL4A6, CSPG5, OR5B21, ID3, GRHL2, ADK, SLC8A3, NUFIP2, SKAP1, CADPS, CYB561D2, SLC7A7, TNPO3, PLXDC2, PRDM16,
SKP2, ZNF208, RPS6KA1, ADGRD1, PGK1, ABTB3, TPK1, COL16A1, CTDP1, TMEM161B, EPHB4, ASAP1, NDUFS5, KCNH8, SIAH1, PCDHAC1, DOCK1, TXNL1, STK31, AP2M1, TRIL, SH3PXD2B, DGUOK, ZNF385B, SLC38A2,
SCG3, CNTN1, SEC63, TMEM9, TIMM22, SNCA, SCN8A, NUP88, ST3GAL2, PDE7A, GSX2, UGT1A1, HAND1, THBS2, HSP90B1, TOR3A, BAG1, GRAMD2B, RPN2, ZEB2, CHMP4B, MAX, FGFR2, KLF9, OR10K2,
C5orf52, RFC3, FILIP1L, SERINC3, DKK1, HNF4A, DAAM1, PTGER2, CHCHD3, NDC1, SMOC2, MRPL34, PDE4D, ZNF687, RAB10, ZSCAN22, ADAM12, FZD8, SIRT1, GPR151, SCARB2, DNMT3A, LRBA, TEDC1, ELOVL6,
NR1D1, EGR2, RUNX1T1, C2CD5, EML6, HRH4, CD33, MYC, GLCCI1, PAQR8, PIP5K1A, GSPT1, DTWD2, LARP7, USP48, TLE3, CREB5, GLDC, EXT1, BSND, VSTM4, SUMO3, ZNF502, NEDD1, EZH2,
RAD23B, SIPA1L2, SERTAD4, RFFL, NCOA7, SLC25A40, MID1, POLR3B, GTF2A1, NUTF2, OR2Z1, PTPRT, C1QTNF1, CELSR1, PPHLN1, VTI1A, CPD, METTL17, SEPSECS, GSE1, AGR3, SERTAD2, FOXP4, INA, H2AC11,
PPM1F, ZBTB7B, SPOCK1, INPP5A, MYO10, APOBEC1, AADAT, GTF2H4, TRIM36, MAGI2, RFX3, DPY19L1, KATNAL2, TCP11L2, CDK14, FBXO27, SVIL, SNRNP48, KIAA0825, SFI1, ZNF560, DCSTAMP, FAM91A1, MMACHC, LGI1,
RBFOX1, ODF1, CAMTA1, ZBTB45, CAVIN1, PRKCB, YES1, PPP1R9A, TRPM3, DAGLA, ADAMTS2, LARS1, CCP110, CALCOCO1, ZNF704, FRMD4A, CLPB, COL13A1, RPL11, MAGI1, NUDT21, EXD1, OVOL1, M6PR, SLC35A3,
ICE2, LRIG2, FSTL5, XRCC2, ABCD4, BBS9, SEC61B, VCAN, TOX3, ATP2A2, SKOR2, HPS3, MSL1, SPMIP9, HAS3, SLC28A1, B4GALT1, HEG1, IQGAP1, CASZ1, EFCAB11, PRDM5, EFCAB3, PPM1A, AMMECR1,
CFAP299, NRF1, LARS2, ATF5, JARID2, FAM110C, SI, TLK1, PAX6, GATA3, BDKRB2, DOK5, KIZ, ZFYVE1, MAP4K3, IMMP2L, IZUMO1, RBPJ, MSRA, GCNT1, ID2, KCNH1, CD9, ZIC3, PDZD2,
FLT1, TCEANC2, CHD1, VPS35L, PTPN3, KIT, ZNF267, MTSS1, MAF1, PCMTD1, CORIN, GBE1, ETFBKMT, IRAG1, PTPRG, PRDM14, MYRFL, SERPING1, FTO, SEMA5B, GALNT7, TFAP2A, SLC25A24, GAN, SP8,
SQOR, CTNNA1, OR1M1, POU4F1, ARHGEF10, FARSA, IFT22, SULF1, SUSD6, SNX19, PLD1, EPS8, THSD7B, PPP6C, RIMS1, SLC25A16, CDKN2AIP, TTLL8, NUAK1, TBC1D1, CBY2, ADGRE5, TOX, OTUD5, MCL1,
SLC12A4, RNF152, PEG3, YPEL2, APLF, SYT7, SOX4, PPRC1, HMGXB4, RGS1, IGDCC3, GDF6, ACKR1, PXK, RYBP, STX11, AP2S1, MAPK10, ASPH, VCPIP1, ARHGEF3, RHPN2, MTA3, SPATA9, FAR1,
DYNC1I2, CREBL2, STK32B, CHL1, STK38, TPD52, EXOC5, SARS1, STC2, MMADHC, OSM, SLC44A3, EBF1, IGFBP7, PLEKHA6, NPHP3, PALLD, MFSD6, ARSK, MRPL39, ACACB, ZNF566, BMP4, NCLN, COCH,
TNFAIP8, PPARGC1A, HOXB1, RFX4, NSMCE2, GMPR2, NEDD4L, TMEM106B, RPL18, CLYBL, LYZL1, DPPA3, RNF150, GHR, THNSL2, LZTFL1, ZMAT5, GJA1, BACE2, PDE3A, SEC16A, PDE6D, ZNF521, KLHDC7A, CSNK1A1,
CTPS1, SOX6, FBXO47, PLCG2, NUDCD1, A1BG, CCND2, ZCRB1, TLL1, SAE1, EIF4A2, QRFPR, BANP, ZFP42, URI1, PHKG2, ITGA9, ANXA10, FARS2, IREB2, ZNRF2, POU5F1, FAABTP, NELFA, KCNK13,
ABHD8, B3GNT7, DIAPH3, PCDH15, C1orf159, CABIN1, GALNTL6, DOCK2, CLEC4M, TYRO3, CDYL, TIMM13, RPS24, OR2M3, TMEM232, FBXL19, MTF2, FUBP3, AZI2, BRME1, FREM2, EOMES, LMX1B, CDK5RAP2, CD86,
ST6GALNAC3, MSTN, ITPRID1, PDIA5, IL6ST, PDE1A, SPMAP2L, UNC13C, IYD, ZNF565, SKI, KCNIP4, CEP112, DAP, MYCN, NBR1, MORC1, PRKAR2A, BARX2, CNGB3, RRS1, CBR4, IFITM2, LNPEP, ZFYVE19,
AVEN, ISX, ZNF827, RAB6A, LRFN2, POLQ, ETS1, TSNAXIP1, BARHL2, ABLIM1, SCN3A, OSBPL5, EHMT1, OLFM1, PHF12, RHCG, SRRM4, UTS2R, RAP1B, C6orf118, SLC12A3, TRAPPC9, ADAM19, PLXDC1, KCNJ9,
COBL, NR2F6, HDIP1, HESX1, PLF, KCNH5, EPHB1, CDH4, PMS1, TFAP2C, ST8SIA1, KLF4, MDM2, LY86, RSPO3, NF2, PALM2AKAP2, LHFPL6, PNP, DNAJA2, ATXN10, TWF2, LITAF, MTMR12, SCOC,
DDX23, COL23A1, ATG5, COL18A1, SEZ6L, OAT, GLIS2, GNG10, NCAM1, SESN2, TRAPPC6B, TMEM130, ABI2, FBXO8, FLI1, LOXL1, B3GNT1, HEPACAM, STARD13, NOP14, RANBP10, MTX2, SPIRE1, CRKL, EPC1,
CTLA4, ENAH, FRYL, ZIC5, SFMBT2, CCNL1, THSD4, SLC39A14, BTBD9, PRRC2A, DMRT1, RIN2, KLF7, FER, CPNE8, CLEC16A, USP5, SSH3, DR1, NCOA1, INTS9, TRAM2, MOB3B, MBIP, CTU1,
SOX5, CHN2, RAB29, SNX17, CNOT8, ADGRL2, SETD6, ZNF608, ARHGEF1, HK1, PAFAH2, ANKRD12, OTX2, EGF, CLTC, ZNF423, GZMK, SLC6A15, NT5E, PLPP4, ANP32A, LOC101928761, SNX27, OASL, SIPA1L3,
ASTN2, ITPR2, AEBP2, SASH1, ULK1, ANKLE2, MED17, PTH1R, MAPRE2, NPFFR2, QTMAN, MYO1B, FZD2, DFFA, CSRNP1, FAM13C, SAXO6, ECHDC2, ZSWIM4, IFRD2, CIITA, DESI2, TAFA4, SLC9A9, FAM124B,
PLEKHA4, DSTYK, LRP2, APOB, SLC1A3, ZNF688, CHRDL1, THAP11, SCMH1, NUDT13, INVS, GPC6, COL14A1, MCF2L, MELTF, POLR3K, ATAD5, ELP6, SPAG16, CDH12, MMP2, PIGM, DAD1, YIPF5, ZHX2,
METRNL, NOS1AP, GOT2, ARID5B, ANK1, SCNN1G, ERBB4, TDH, DPEP3, NUBPL, NFIB, SPTBN1, RPUSD4, FAM53A, PDE7B, FRZB, ATOH7, SNX10, KCNA3, ADAMTS6, KBTBD7, ARHGAP10, ABCF2, DTD1, FBXO22,
CRH, SMARCA5, FANCL, JADE1, HSD17B3, DNAJC18, PRCC, RND3, SPRED1, SMPDL3B, LTA4H, PATJ, TMEM100, PTGR3, VWA3B, ARL4C, HUNK, KANK2, GTPBP2, NACC2, KCTD3, ALDH1B1, DENND2C, BCOR, KLF5,
HDAC9, ACACA, TTC29, SHISA2, EPS15L1, AXIN2, PLCL2, NAA38, DLG4, ALK, CRYGS, ERMP1, DACT1, FYCO1, CRYGN, OPA1, LEF1, HCFC1R1, CNPY1, ELAVL2, PCDH9, LTBP1, CAMKMT, IFT122, GGPS1,
FAM78B, EMP1, ARHGAP17, CFAP418, CHIC2, CLSTN2, KCTD15, GLI2, DDIT4, TRRAP, FOXO1, PRKD1, RIMS2, RMP64, CCDC141, EEA1, GPR83, LHX6, ACSL5, GFM1, S100A8, KHDRBS1, DHX58, FASTKD1, SPECC1,
MDC1, LTN1, GPBP1, AK5, BTG1, HOXB13, PPP2R5B, CBFA2T2, TMTC1, BMI1, ITGA1, LARGE1, FOXN3, AUTS2, FAT1, VANGL1, RABAC1, RIF1, DNASE1, ABCC2, NPEPL1, KRTAP13-1, HSPB8, KIF21A, NR2F2,
PCCA, ZDHHC14, PREP, NT5DC3, RDX, DTNB, LRRC20, MCM2, NPL, SENP6, PEMT, NUS1, ZNF616, SULF2, NCOA3, TRIO, TMEM43, RXRA, AKT2, ZNF609, UPK1A, CNOT2, LIPC, NTN1, CHST3,
RTN4IP1, WASHC5, DLGAP4, TMEM115, PRKG1, ZRANB3, FRMPD1, RAB12, SRP9, NKX2-1, GGTA1P, CAPN15, RPL41, RPTOR, ORMDL3, EDEM3, LIFR, ZRANB2, ZNF706, NFATC4, APBB1IP, SLC35B4, MTMR3, CHST10, CCDC85A,
NEIL3, RASEF, SMCR8, LIN7C, NTRK2, CTBP2, PHB1, IRX6, PINK1, TNFRSF19, ADD3, EFR3A, C1QTNF3, THAP12, AHI1, FAHD1, ZDHHC2, SPAG17, TRMT5, SFXN3, HHIP, LEMD1, FBLIM1, CHD2, IPMK,
TMEM245, PNPLA7, RASIP1, CACNA1S, SLC35F4, TERF2, TNPO2, PNPLA6, APPL2, KCNA2, PIPOX, PRSS54, NR5A2, GSK3A, PLCB1, KLHL28, MED12, PJA1, ATG2A, ZBTB44, DLGAP2, CSGALNACT1, WAPL, STRIP2, KLF2,
PDIA6, TMEM51, FIG4, PUM3, SAP130, RAB39B, NICN1, MCM5, GLIS3, RALGAPA1, AMPH, ZNRF1, NR2E1, ARL4A, EIF4EBP1

Set: ChIP_TBX3_20139965
Study: PMID:20139965
